Organism: Mus musculus
Source: Gene Ontology annotations
Aspect: biological process
Evidence codes: IBA biological aspect of ancestor; IDA direct assay; IEA electronic annotation; IMP mutant phenotype; ISO sequence orthology

Genes annotated directly (9):
- Erc1 (ELKS/RAB6-interacting/CAST family member 1): involved in, IDA (occurs in GABA-ergic synapse; occurs in hippocampal formation) PMID:25209271; IMP (occurs in GABA-ergic synapse; occurs in hippocampal formation) PMID:25209271
- Rimbp2 (RIMS binding protein 2): involved in, IDA (occurs in glutamatergic synapse; occurs in hippocampal formation) PMID:27671655; IMP (occurs in glutamatergic synapse; occurs in hippocampal formation) PMID:27671655; IBA
- Unc13a (unc-13 homolog A): involved in, ISO
- Rims2 (regulating synaptic membrane exocytosis 2): involved in, IDA (occurs in hippocampal formation) PMID:21241895; IMP (occurs in hippocampal formation) PMID:21241895; IEA
- Erc2 (ELKS/RAB6-interacting/CAST family member 2): involved in, IDA (occurs in GABA-ergic synapse; occurs in hippocampal formation) PMID:25209271; IMP (occurs in GABA-ergic synapse; occurs in hippocampal formation) PMID:25209271
- Prrt2 (proline-rich transmembrane protein 2): involved in, IDA (occurs in glutamatergic synapse; occurs in hippocampal formation) PMID:27052163; IMP (occurs in glutamatergic synapse; occurs in hippocampal formation) PMID:27052163
- Syt1 (synaptotagmin I): involved in, ISO; IEA
- Rims1 (regulating synaptic membrane exocytosis 1): involved in, IDA (occurs in hippocampal formation) PMID:21241895; IMP (occurs in hippocampal formation) PMID:21241895; IEA
- Cacna1b (calcium channel, voltage-dependent, N type, alpha 1B subunit): involved in, ISO

GO term: regulation of calcium-dependent activation of synaptic vesicle fusion
Any process that modulates the frequency, rate or extent of calcium-dependent activation of synaptic vesicle fusion.
Identifier: GO:0150037
Parent terms: is a regulation of synaptic vesicle fusion to presynaptic active zone membrane
Regulates: regulates calcium-dependent activation of synaptic vesicle fusion
